Organism: Danio rerio
Source: Gene Ontology annotations
Aspect: molecular function
Evidence codes: IEA electronic annotation

Genes annotated directly (1):
- tarbp1 (TAR (HIV-1) RNA binding protein 1): enables, IEA

GO term: tRNA (guanine(18)-2'-O-ribose)-methyltransferase activity
Catalysis of the reaction: S-adenosyl-L-methionine + guanosine 18 in tRNA= S-adenosyl-L-homocysteine + 2'-O-methylguanosine 18 in tRNA + H+.
Identifier: GO:0141100
Synonyms: tRNA (guanine(18)-2'-O-)-methyltransferase activity; tRNA (guanosine(18)-2'-O)-methyltransferase activity
Parent terms: is a tRNA (guanine) methyltransferase activity
